# DNA binding, bending

Organism: Homo sapiens
Source: Harmonizome dataset GO Molecular Function Annotations 2023
Set type: molecular function
Association: gene-molecular function associations from curated gene annotations
Measurement: association by literature curation

The activity of binding selectively and non-covalently to and distorting the original structure of DNA, typically a straight helix, into a bend, or increasing the bend if the original structure was intrinsically bent due to its sequence. (Gene Ontology, GO_0008301)

Genes (18):
- FOXC1 (forkhead box C1)
- FOXD1 (forkhead box D1)
- FOXD4 (forkhead box D4)
- FOXI1 (forkhead box I1)
- FOXL1 (forkhead box L1)
- HHEX (hematopoietically expressed homeobox)
- HMGA1 (high mobility group AT-hook 1)
- HMGA2 (high mobility group AT-hook 2)
- HMGB1 (high mobility group box 1)
- HMGB1P1 (high mobility group box 1 pseudogene 1)
- HMGB2 (high mobility group box 2)
- HMGB3 (high mobility group box 3)
- HMGB4 (high mobility group box 4)
- LEF1 (lymphoid enhancer binding factor 1)
- SAP30L (SAP30 like)
- TERF1 (telomeric repeat binding factor 1)
- TOP1 (DNA topoisomerase I)
- TOP2A (DNA topoisomerase II alpha)

Link: http://amigo.geneontology.org/amigo/term/GO:0008301
